protein import into nucleus
Nakaseomyces glabratus CBS 138, Gene Ontology annotations

The directed movement of a protein from the cytoplasm to the nucleus.

Identifier: GO:0006606
Synonyms: establishment of protein localization to nucleus; protein import into cell nucleus; protein nucleus import; protein transport from cytoplasm to nucleus
Parent terms: is a intracellular protein transport; is a protein localization to nucleus; is a import into nucleus; is a establishment of protein localization to organelle
Aspect: biological process
Evidence codes: IEA electronic annotation

Genes annotated directly (3):
- CAGL0F01111g: acts upstream of or within, IEA
- CAGL0G01144g: acts upstream of or within, IEA
- CAGL0J11440g: acts upstream of or within, IEA
